GO0005080 protein kinase c binding
Homo sapiens, miEAA, miRWalk GO mature

microRNAs (87):
- hsa-let-7a-5p
- hsa-let-7b-5p
- hsa-let-7e-5p
- hsa-miR-1-3p
- hsa-miR-1180-3p
- hsa-miR-122-5p
- hsa-miR-1226-3p
- hsa-miR-124-3p
- hsa-miR-125b-5p
- hsa-miR-126-3p
- hsa-miR-126-5p
- hsa-miR-128-3p
- hsa-miR-132-3p
- hsa-miR-132-5p
- hsa-miR-141-3p
- hsa-miR-142-3p
- hsa-miR-143-3p
- hsa-miR-145-5p
- hsa-miR-148a-3p
- hsa-miR-149-3p
- hsa-miR-149-5p
- hsa-miR-152-3p
- hsa-miR-155-5p
- hsa-miR-15b-5p
- hsa-miR-16-5p
- hsa-miR-17-5p
- hsa-miR-183-5p
- hsa-miR-185-5p
- hsa-miR-186-5p
- hsa-miR-18a-5p
- hsa-miR-192-5p
- hsa-miR-193b-3p
- hsa-miR-196a-5p
- hsa-miR-196b-5p
- hsa-miR-21-5p
- hsa-miR-215-5p
- hsa-miR-217-5p
- hsa-miR-222-3p
- hsa-miR-223-3p
- hsa-miR-23a-3p
- hsa-miR-23b-3p
- hsa-miR-24-3p
- hsa-miR-26b-5p
- hsa-miR-296-3p
- hsa-miR-29b-3p
- hsa-miR-301a-3p
- hsa-miR-302a-3p
- hsa-miR-302b-3p
- hsa-miR-302c-3p
- hsa-miR-302d-3p
- hsa-miR-30a-3p
- hsa-miR-30a-5p
- hsa-miR-30b-5p
- hsa-miR-30c-2-3p
- hsa-miR-30c-5p
- hsa-miR-31-5p
- hsa-miR-32-5p
- hsa-miR-324-3p
- hsa-miR-324-5p
- hsa-miR-330-5p
- hsa-miR-335-5p
- hsa-miR-342-3p
- hsa-miR-34a-5p
- hsa-miR-361-5p
- hsa-miR-373-3p
- hsa-miR-374b-5p
- hsa-miR-375-3p
- hsa-miR-378a-5p
- hsa-miR-423-5p
- hsa-miR-425-3p
- hsa-miR-451a
- hsa-miR-454-3p
- hsa-miR-483-3p
- hsa-miR-484
- hsa-miR-595
- hsa-miR-615-3p
- hsa-miR-7-5p
- hsa-miR-708-5p
- hsa-miR-744-5p
- hsa-miR-766-3p
- hsa-miR-877-5p
- hsa-miR-9-5p
- hsa-miR-92a-3p
- hsa-miR-92b-3p
- hsa-miR-93-3p
- hsa-miR-941
- hsa-miR-96-5p
